Organism: Homo sapiens
Source: DGIdb

Targets (5):
- CDK4 (cyclin dependent kinase 4): inhibitor; GuideToPharmacology
- CDK2 (cyclin dependent kinase 2): inhibitor; GuideToPharmacology
- CDK5 (cyclin dependent kinase 5): inhibitor; GuideToPharmacology
- CDK1 (cyclin dependent kinase 1): inhibitor; GuideToPharmacology
- CDK6 (cyclin dependent kinase 6): inhibitor; GuideToPharmacology

Compound: TANUXICICLIB
